# 15930339-Table4

Organism: Homo sapiens
Source: Harmonizome dataset GeneSigDB Published Gene Signatures
Set type: PubMedID
Association: gene-PubMedID associations by PubMedID of publication reporting gene signature
Measurement: association by data aggregation

Genes (24):
MAL AREG GNLY RGS16 GATM SPINK1 VCAM1 PRKAG1 SCD FBLN1 RPL3 ASAH1 ACADSB CFLAR ITGB5 DUSP6 TMPRSS2 VGLL1 MFGE8 MSX2 LYAR ACKR2 MYCL MLLT11

Study: PMID:15930339
Link: http://genesigdb.org/genesigdb/signaturedetail.jsp?signatureId=15930339-Table4
